Organism: Xenopus tropicalis
Source: Gene Ontology annotations
Aspect: molecular function
Evidence codes: IBA biological aspect of ancestor; IEA electronic annotation; ISS sequence or structural similarity

Genes annotated directly (2):
- adprs (ADP-ribosylserine hydrolase): enables, IEA; ISS; IBA
- parg: enables, IEA; IBA

GO term: poly(ADP-ribose) glycohydrolase activity
Catalysis of the hydrolysis of poly(ADP-ribose) at glycosidic (1''-2') linkage of ribose-ribose bond to produce free ADP-ribose.
Identifier: GO:0004649
Parent terms: is a hydrolase activity, hydrolyzing O-glycosyl compounds
